Organism: Homo sapiens
Source: ChEA3 tissue library, brain
Content: genes co-expressed with the factor in samples of this tissue

Co-expressed genes (300):
ERRFI1, MYOF, TGFB1, SDC4, PLAU, TLN1, ANXA1, FURIN, TAGLN2, AHNAK, SLC4A2, NIBAN2, S100A11, CROCC2, ACADVL, ITGAV, LAMB1, EMP1, PIEZO1, FN1, CAPN2, CAVIN1, ACTN4, MCIDAS, S100A16,
COL6A1, TGFBR2, ABHD2, CAV1, PKM, DNAI2, WDR1, TCIRG1, MMP14, GANAB, MYH9, COL6A2, TEKT1, P4HB, CLIC4, ITGB1, ANKRD66, GBP1, APLP2, RHOC, FSTL1, ARHGDIB, ARSI, PRKCSH, FLNC,
LOX, ACTN1, PDGFRB, ZYX, EHBP1L1, FLNB, IGFBP6, ECE1, MAPK15, LASP1, CAPG, CTSZ, LOXL2, MSN, VCL, FOSL2, ADAMTS14, COPZ2, ESYT2, TLR1, ITGA5, IRAK1, PBXIP1, RRBP1, CCNO,
CALR, LTBP3, VWA3A, PDIA3, CHPF2, GLIPR1, FXYD5, ANXA11, GIMAP4, GALNT10, PSAP, CFAP43, CYBA, IQGAP1, SEC61A1, IGFBP7, ITPR3, RAVER1, LAMC1, DOCK2, CAVIN3, TUBB4B, SPOCD1, SLC7A5, HDLBP,
SHC1, NDST1, CFAP126, MYO1D, ITGA3, TGM2, GFPT2, HTRA1, AGR3, WNT5A, APBB1IP, EFEMP2, PXN, PLP2, ASPH, PLXND1, DRC1, SGMS2, PLEC, PICALM, MMP2, MYO1C, ABCG2, ANKRD52, PTHLH,
NNMT, SBNO2, LAMA5, SLC12A4, KCNN4, PPIB, BHLHE40, TPD52L2, EIF4G1, NOMO1, GBP2, CTSO, TNFRSF21, TNFRSF12A, TGFBI, PLOD2, EPAS1, ISY1-RAB43, TPM4, ADAMTS12, CAP1, TJP2, SRPX, GAS2L2, ZNF185,
TBX3, BNC1, GALNT2, EPS8L2, APCDD1L, IL6, FZD6, S100A10, SPARC, MAN2A1, CD109, EPSTI1, FOXJ1, GRN, AIF1, TPM1, SLC44A2, CGB7, COL5A1, KRT79, SPAG6, SERPINE1, LAMB2, ITGB3, SLC20A1,
TFE3, HSPG2, BLTP2, FLNA, CD68, FBN1, SQOR, COL18A1, CFAP99, MAN1A1, KRT18, PLEKHG4, FOLR1, RSPH1, FLII, CAPSL, LIF, CARD11, TIMP3, PDCD1LG2, MT2A, COL5A3, DDR2, TAP2, CIMAP3,
TIMP2, FOXS1, ALDH1A3, MCFD2, CD164, LRRC71, RTL3, SEMA7A, COL1A2, OSMR, PERM1, C6, ARMC3, MTPN, TICAM1, CRIM1, COL4A5, ADD3, CST6, NEK7, LGALS1, BSG, EHD2, NT5E, NACC1,
NFE2L1, ELK3, CMKLR1, PFKP, LRP10, TAGLN, S100A6, PTPRJ, HSP90B1, ETS1, F2RL1, DCBLD2, TMEM54, COL2A1, IL6ST, COL6A3, PRR29, PVR, LAPTM4A, MAP3K19, GJA1, PLOD1, FKBP10, BCL9L, MYO1E,
LAYN, MYL9, FAM216B, KERA, LHFPL2, IL10RA, CCDC146, LRRC46, SLC7A6, TGOLN2, SPATA18, PTPN11, CGNL1, CAPN1, CCR1, CTSD, SLC9A9, RAB5C, GJB2, PLAAT4, SYNJ2, CLCF1, PPAN-P2RY11, ADORA3, KIFC3,
RPS6KA4, CAST, DYNLT5, ARHGEF1, PPP6R1, CNOT12, HEG1, CFAP47, CSPG4, IL1R1, CDC42EP1, PPL, GSTA3, GJD3, CFAP157, MVP, MBNL1, SH3KBP1, EXOC7, SYTL5, HAPLN1, STXBP2, TNS3, LY86, QSOX1

Transcription factor: NFATC2 (nuclear factor of activated T cells 2)
